Organism: Homo sapiens
Source: Enrichr library DisGeNET
Set type: genes associated with a disease
Resource: https://www.disgenet.org

Genes (374):
SEPTIN14, ABAT, ABCA1, ABCA13, ABCB11, ABCC6, ACADL, ACADS, ACADVL, ACE, ACSM2B, ADAM10, ADAMTS3, ADGRL2, AGBL1, ALDH7A1, ALK, ALMS1, AMN1, AMOTL1, AMPD3, ANKLE2, ANKRD30A, ANKS1B, AP1G1,
AP3B2, APOA1, APOA1-AS, APOA5, APOB, APOC1, APOE, AQP9, ARHGEF6, ARID1B, ATP2B2, ATP9B, ATXN1, ATXN1L, ATXN7L3, BABAM2, BACH2, BAZ1B, BBS9, BCAS1, BCL6B, BCL7B, BEST1, BICD1, BMAL2,
BMAL2-AS1, BMP6, BUD13, CADPS, CAMTA1, CD5, CD6, CDKAL1, CDKN2B-AS1, CELF2, CELF2-AS2, CELSR2, CEP350, CERS6, CETP, CGNL1, CHD6, CHST11, CLEC3B, CLTCL1, CMTM8, CNIH3, CNTNAP2, COL4A2, COL9A1,
CPEB1, CPEB1-AS1, CPS1, CPT1A, CRACDL, CSGALNACT1, CSMD1, CTIF, CTNND2, CYP4F2, CYP4F3, CYP4V2, DAAM2, DAGLA, DGKB, DGKD, DHX38, DLG4, DMBT1L1, DNM3, DNTTIP1, DOCK7, DPYD, DPYD-AS1, EHHADH,
EHHADH-AS1, ELOVL2, ELP5, ENPP1, ERBIN, ESRRG, EXT1, FADS1, FADS2, FADS3, FARP1, FBXL22, FCMR, FEN1, FGF12, FGF13, FRMD4A, FRY, FTH1, G6PC2, GABRB3, GABRG3, GALNT18, GALNT2, GATM,
GCK, GCKR, GLDN, GLS2, GOLGA2P6, GPC5, GPN1, GPR55, GRID1, GRIP1, GRM5, GTF2IRD1, HAO1, HCK, HECTD4, HERC1, HGD, HMGCR, HOGA1, HPR, HPS1, IGSF5, IL24, INPP4B, IPO9-AS1,
IST1, ITPKB, ITPR2, KANSL1L, KCNJ1, KIAA1549L, KLKB1, KNOP1, KSR2, LAMA1, LDLR, LINC00457, LINC00559, LINC00871, LINC01426, LINC01499, LINC01684, LINC01692, LINC02217, LINC02343, LIPC, LIPC-AS1, LMBRD2, LOXL2, LPA,
LPL, LRP1B, LRRC8C, LTA4H, MAGI2, MARVELD3, MCPH1-AS1, MEF2C-AS1, MID1, MINDY2, MIP, MLEC, MLXIPL, MMP9, MORC1, MROH7-TTC4, MRPL30, MRPL33, MSH3, MTNR1B, MTSS1, MYH15, MYL1, MYO1E, MYO6,
MYRF, NALF1, NALF1-IT1, NAT8, NAV1, NCAM1, NECTIN2, NEGR1, NELL1, NGDN, NKAIN3, NLGN1, NRG1, NTAN1, OLAH, OPCML, OPN5, PAPPA, PCBP3, PCDHA1, PCDHA10, PCDHA11, PCDHA12, PCDHA13, PCDHA2,
PCDHA3, PCDHA4, PCDHA5, PCDHA6, PCDHA7, PCDHA8, PCDHA9, PCDHAC1, PCDHAC2, PCIF1, PDE4D, PDSS2, PDXDC1, PHACTR1, PHF23, PHLPP2, PIGR, PIK3C2G, PIP5K1B, PKD1L3, PKD2L1, PLAA, PLD1, PLEKHA6, PLTP,
PMFBP1, PMPCA, PNPLA3, PON1, PPARGC1A, PPM1K, PRAMEF12, PRICKLE2, PRKN, PSRC1, PTPRD, PTPRG, PTPRN2, PYROXD2, RAB3IL1, RAB5C, RADIL, RALYL, RBFOX1, RBMS2, REV3L, RFC5, RGL1, RNF111, RPLP0P2,
RPS11, RREB1, RRN3, RSPO3, SATB1-AS1, SCARA5, SCD5, SEMA5A, SERPINA1, SHC4, SHOC1, SIAE, SIM1, SLAMF1, SLC12A1, SLC12A5-AS1, SLC14A2, SLC16A10, SLC17A5, SLC1A4, SLC22A3, SLC37A3, SLC39A11, SLC45A4, SLC60A2,
SLC6A13, SLC9A9, SLCO1B1, SNX17, SORCS2, SPATA31H1, SPINT4, SPPL3, SSBP3, ST14, ST6GAL1, ST6GALNAC2, STARD9, STK32B, STK4, SV2B, SYNE1, SYNPR, SYNPR-AS1, TAT, TAT-AS1, TBC1D9, TBL2, TEKT5, TGM4,
THRB, TIMELESS, TM4SF5, TMED3, TMED4, TMEM258, TNFSF13B, TNFSF18, TOMM40, TRAF3IP2-AS1, TREH, TRPM1, TSEN2, TSGA10, TSHZ2, TTC39B, TTC4, TXNL4B, UAP1, UGGT1, UGT1A1, UGT1A10, UGT1A3, UGT1A4, UGT1A5,
UGT1A6, UGT1A7, UGT1A8, UGT1A9, USP1, USP3-AS1, UST, VPS37C, VSNL1, VWA2, WDR72, WNK1, YME1L1, ZBTB20, ZBTB20-AS5, ZBTB38, ZFR2, ZMAT4, ZNF335, ZNF512, ZNF821, ZNF91, ZP1, ZPR1

Gene set: Calcification of coronary artery
